threonine-type endopeptidase activity
Caenorhabditis elegans, Gene Ontology annotations

Catalysis of the hydrolysis of internal peptide bonds in a polypeptide chain by a mechanism in which the hydroxyl group of a threonine residue at the active center acts as a nucleophile.

Identifier: GO:0004298
Synonyms: threonine endopeptidase activity
Parent terms: is a endopeptidase activity; is a threonine-type peptidase activity
Aspect: molecular function
Evidence codes: IBA biological aspect of ancestor; IEA electronic annotation

Genes annotated directly (4):
- pbs-1 (Proteasome subunit beta): enables, IEA
- pbs-2 (Proteasome subunit beta): enables, IEA
- pbs-5 (Proteasome subunit pbs-5): enables, IEA
- tasp-1 (TASPase homolog): enables, IEA; IBA
